Organism: Homo sapiens
Source: Probes & Drugs

Targets (20):
- CARM1 (coactivator associated arginine methyltransferase 1): biochemical pActivity 5.76
- DOT1L (DOT1 like histone lysine methyltransferase): biochemical pActivity 4.47
- EHMT1 (euchromatic histone lysine methyltransferase 1): biochemical pActivity 5.78
- EHMT2 (euchromatic histone lysine methyltransferase 2): biochemical pActivity 4.52
- INMT (indolethylamine N-methyltransferase): cellular pActivity 5.4
- METTL14 (methyltransferase 14, N6-adenosine-methyltransferase non-catalytic subunit): biochemical pActivity 5.76
- METTL3 (methyltransferase 3, N6-adenosine-methyltransferase complex catalytic subunit): biochemical pActivity 5.76
- NNMT (nicotinamide N-methyltransferase): biochemical pActivity 5.41; cellular pActivity 5.09
- NSD1 (nuclear receptor binding SET domain protein 1): biochemical pActivity 4.34
- NSD2 (nuclear receptor binding SET domain protein 2): biochemical pActivity 4.1
- NSD3 (nuclear receptor binding SET domain protein 3): biochemical pActivity 4.21
- PCMT1 (protein-L-isoaspartate (D-aspartate) O-methyltransferase): biochemical pActivity 4.33
- PRMT1 (protein arginine methyltransferase 1): biochemical pActivity 5.61
- PRMT5 (protein arginine methyltransferase 5): biochemical pActivity 6.34; cellular pActivity 5.07
- REP: biochemical pActivity 6.56
- RNMT (RNA guanine-7 methyltransferase): biochemical pActivity 7.27
- SETD2 (SET domain containing 2, histone lysine methyltransferase): biochemical pActivity 4.55
- SETD7 (SET domain containing 7, histone lysine methyltransferase): biochemical pActivity 5.6
- TPMT (thiopurine S-methyltransferase): biochemical pActivity 5.0
- TRDMT1 (tRNA aspartic acid methyltransferase 1): biochemical pActivity 4.88

Compound: SINEFUNGIN
